Set: TG(20:2n6/20:5(5Z,8Z,11Z,14Z,17Z)/18:4(6Z,9Z,12Z,15Z))
Species: Homo sapiens
Database: Harmonizome dataset HMDB Metabolites of Enzymes
Link: http://www.hmdb.ca/metabolites/HMDB53609
Set type: metabolite
Association: protein-metabolite associations by manual literature curation
Measurement: association by literature curation

Genes (34):
APOA1, APOA4, APOA5, APOB, APOC3, APOE, CD36, CEL, CES1, CETP, CPT1A, CPT1B, CPT2, DGAT1, DGAT2, LIPA, LIPC, LIPE, LIPF, LIPG, LPL, MGLL, MOGAT1, MOGAT2, MOGAT3,
MTTP, P4HB, PLB1, PNLIP, PNLIPRP1, PNLIPRP2, PNPLA3, PNPLA4, SLC27A1
